ARID4B (Homo sapiens): relations recorded in MSigDB transcription factor motif sets

ARID4B has its expression controlled by ATF3; CEBPD; CREB1; FOXN1; FOXO4; HMX1; RXRB; SRY.